threonine-tRNA ligase activity (GO:0004829)
Mus musculus, miEAA, GO Annotations indirect mature

microRNAs (14):
mmu-miR-1192 mmu-miR-1195 mmu-miR-1199-5p mmu-miR-139-5p mmu-miR-15a-5p mmu-miR-28b mmu-miR-28c mmu-miR-3082-5p mmu-miR-3089-5p mmu-miR-326-3p mmu-miR-330-5p mmu-miR-495-3p mmu-miR-5135 mmu-miR-706
